Organism: Mus musculus
Source: Alliance of Genome Resources disease annotations
Evidence codes: IEA electronic annotation

Associated genes (4):
- Apoa1 (apolipoprotein A-I): marker via orthology, IEA based on APOA1 (Hsa)
- F5 (coagulation factor V): implicated via orthology, IEA based on F5 (Hsa)
- Jak2 (Janus kinase 2): implicated via orthology, IEA based on JAK2 (Hsa)
- Mthfr (methylenetetrahydrofolate reductase): implicated via orthology, IEA based on MTHFR (Hsa)

Disease: Budd-Chiari syndrome
A hepatic vascular disease that is characterized by a spectrum of disease states, including anatomic abnormalities and hypercoagulable disorders, resulting in hepatic venous outflow occlusion.
Identifier: DOID:11512
Synonyms: BDCHS; Chiari's syndrome; Chiaris syndrome; Chiari syndrome; hepatic vein thrombosis; hepatic venous outflow obstruction
Parent terms: is a syndrome; is a hepatic vascular disease; is a Venous Thrombosis
